# ammonium excretion

Organism: Sus scrofa
Source: Gene Ontology annotations
Aspect: biological process
Evidence codes: IBA biological aspect of ancestor; IEA electronic annotation

The elimination of ammonium ions from an excretory cell.

Genes annotated directly (2):
- RHCG (Rh family C glycoprotein): involved in, IEA
- SLC71A1 (solute carrier family 71 member 1): involved in, IBA

Identifier: GO:0140734
Parent terms: is a excretion
